Structure: nervous system (part 1 of 4)
Species: Mus musculus
Database: Alliance of Genome Resources curated wild-type expression
Identifier: EMAPA:16469
Parent terms: is a organ system
Child terms with annotated genes: central nervous system (11999); peripheral nervous system (4650); tail nervous system (176); cranial nerve (1591); neural crest (217); nerve (1771); ganglion (4559); neuroendocrine gland (13); glymphatic system (1)
Aspect: anatomical structure
Further genes annotated only to more specific terms: 9858

Genes expressed here (2254):
- 9130024F11Rik: (TS22, RNA in situ) PMID:14681479
- Aacs: (TS22, RNA in situ) PMID:14681479
- Aadac: (TS22, RNA in situ) PMID:14681479
- Aars1: (TS22, RNA in situ) PMID:14681479
- Aass: (TS22, RNA in situ) PMID:14681479
- Aatf: (TS22, RNA in situ) PMID:14681479
- Abat: (TS22, RNA in situ) PMID:14681479
- Abca1: (TS22, RNA in situ) PMID:14681479
- Abca3: (TS22, RNA in situ) PMID:14681479
- Abca4 (ATP-binding cassette, sub-family A member 4): (TS22, RNA in situ) PMID:14681479
- Abca7: (TS22, RNA in situ) PMID:14681479
- Abca8b: (TS22, RNA in situ) PMID:14681479
- Abcb10: (TS21, RNA in situ) PMID:10835348; (TS22, RNA in situ) PMID:14681479
- Abcb8: (TS22, RNA in situ) PMID:14681479
- Abcb9: (TS22, RNA in situ) PMID:14681479
- Abcc1: (TS22, RNA in situ) PMID:14681479
- Abcc4 (ATP-binding cassette, sub-family C member 4): (TS22, RNA in situ) PMID:14681479
- Abcc5: (TS22, RNA in situ) PMID:14681479
- Abcc9: (TS22, RNA in situ) PMID:14681479
- Abcd2: (TS22, RNA in situ) PMID:14681479
- Abcd3: (TS22, RNA in situ) PMID:14681479
- Abcd4: (TS22, RNA in situ) PMID:14681479
- Abcf2: (TS22, RNA in situ) PMID:14681479
- Abcg1: (TS22, RNA in situ) PMID:14681479
- Abcg2: (TS22, RNA in situ) PMID:14681479
- Abcg4: (TS22, RNA in situ) PMID:14681479
- Abcg5: (TS22, RNA in situ) PMID:14681479
- Abhd14a: (TS20, RNA in situ) PMID:14667578
- Abl1: (TS22, RNA in situ) PMID:14681479
- Abracl (ABRA C-terminal like): (TS22, RNA in situ) PMID:14681479
- Abt1: (TS22, RNA in situ) PMID:14681479
- Acaa1a: (TS22, RNA in situ) PMID:14681479
- Acaa2: (TS22, RNA in situ) PMID:14681479
- Acaca: (TS22, RNA in situ) PMID:14681479
- Acad8: (TS22, RNA in situ) PMID:14681479
- Acad9: (TS22, RNA in situ) PMID:14681479
- Acadl: (TS22, RNA in situ) PMID:14681479
- Acadm: (TS22, RNA in situ) PMID:14681479
- Acadsb: (TS22, RNA in situ) PMID:14681479
- Acadvl (acyl-Coenzyme A dehydrogenase, very long chain): (TS22, RNA in situ) PMID:14681479
- Acat2 (acetyl-Coenzyme A acetyltransferase 2): (TS22, RNA in situ) PMID:14681479
- Ache: (TS22, RNA in situ) PMID:14681479
- Ackr1: (TS24, RNA in situ) PMID:15226823
- Acly (ATP citrate lyase): (TS22, RNA in situ) PMID:14681479
- Aco1 (aconitase 1): (TS22, RNA in situ) PMID:14681479
- Aco2 (aconitase 2, mitochondrial): (TS22, RNA in situ) PMID:14681479
- Acot1: (TS22, RNA in situ) PMID:14681479
- Acot2: (TS22, RNA in situ) PMID:14681479
- Acot3: (TS22, RNA in situ) PMID:14681479
- Acot7: (TS22, RNA in situ) PMID:14681479
- Acox1: (TS22, RNA in situ) PMID:14681479
- Acp1: (TS22, RNA in situ) PMID:14681479
- Acp2: (TS22, RNA in situ) PMID:14681479
- Acsbg1: (TS22, RNA in situ) PMID:14681479
- Acsl1: (TS22, RNA in situ) PMID:14681479
- Acsl3: (TS22, RNA in situ) PMID:14681479
- Acsl4: (TS22, RNA in situ) PMID:14681479
- Acsl5: (TS22, RNA in situ) PMID:14681479
- Acsl6: (TS22, RNA in situ) PMID:14681479
- Acsm4: (TS22, RNA in situ) PMID:14681479
- Acss1 (acyl-CoA synthetase short-chain family member 1): (TS22, RNA in situ) PMID:14681479
- Acss2: (TS22, RNA in situ) PMID:14681479
- Actc1: (TS22, RNA in situ) PMID:14681479
- Actr10: (TS22, RNA in situ) PMID:14681479
- Ada: (TS22, RNA in situ) PMID:14681479
- Adamts1: (TS22, RNA in situ) PMID:14681479; (TS19, RNA in situ) PMID:12049787
- Adamts16: (TS19, RNA in situ) PMID:29625437
- Adamts5 (ADAM metallopeptidase with thrombospondin type 1 motif 5): (TS22, RNA in situ) PMID:14681479
- Adar: (TS22, RNA in situ) PMID:14681479
- Adarb2: (TS22, RNA in situ) PMID:14681479
- Adat1 (adenosine deaminase, tRNA-specific 1): (TS22, RNA in situ) PMID:14681479
- Adcy1 (adenylate cyclase 1): (TS22, RNA in situ) PMID:14681479
- Adcy2: (TS22, RNA in situ) PMID:14681479
- Adcy3 (adenylate cyclase 3): (TS22, RNA in situ) PMID:14681479
- Adcy4: (TS22, RNA in situ) PMID:14681479
- Adcy5: (TS22, RNA in situ) PMID:14681479
- Adcy6: (TS22, RNA in situ) PMID:14681479
- Adcy7: (TS22, RNA in situ) PMID:14681479
- Adcy8: (TS22, RNA in situ) PMID:14681479
- Adcy9: (TS22, RNA in situ) PMID:14681479
- Adcyap1: (TS15, RNA in situ) PMID:9729410
- Adcyap1r1: (TS15, RNA in situ) PMID:9729410
- Adh1: (TS22, RNA in situ) PMID:14681479
- Adh4: (TS22, RNA in situ) PMID:14681479
- Adh5: (TS22, RNA in situ) PMID:14681479
- Adh7: (TS22, RNA in situ) PMID:14681479
- Adhfe1: (TS22, RNA in situ) PMID:14681479
- Adi1: (TS22, RNA in situ) PMID:14681479
- Adk: (TS22, RNA in situ) PMID:14681479
- Adsl: (TS22, RNA in situ) PMID:14681479
- Adss2: (TS22, RNA in situ) PMID:14681479
- Aebp1: (TS22, RNA in situ) PMID:14681479
- Aff1: (TS22, RNA in situ) PMID:14681479
- Aff2: (TS22, RNA in situ) PMID:14681479
- Aff3: (TS22, RNA in situ) PMID:14681479
- Aff4: (TS22, RNA in situ) PMID:14681479
- Afmid: (TS22, RNA in situ) PMID:14681479
- Aga: (TS22, RNA in situ) PMID:14681479
- Agk: (TS22, RNA in situ) PMID:14681479
- Agl: (TS22, RNA in situ) PMID:14681479
- Agpat2 (1-acylglycerol-3-phosphate O-acyltransferase 2): (TS22, RNA in situ) PMID:14681479
- Agpat3: (TS22, RNA in situ) PMID:14681479
- Agpat4: (TS22, RNA in situ) PMID:14681479
- Agpat5 (1-acylglycerol-3-phosphate O-acyltransferase 5): (TS22, RNA in situ) PMID:14681479
- Agps: (TS22, RNA in situ) PMID:14681479
- Agrn: (TS28, knock-in reporter) PMID:11018052; (TS24, RNA in situ) PMID:15226823
- Ahcy: (TS22, RNA in situ) PMID:14681479
- Ahcyl1: (TS22, RNA in situ) PMID:14681479
- Ahcyl2: (TS22, RNA in situ) PMID:14681479
- Ahr: (TS16, immunohistochemistry) PMID:12215427; (TS19, immunohistochemistry) PMID:12215427; 1 more
- AI593442: (TS22, RNA in situ) PMID:14681479
- AI606473: (TS22, RNA in situ) PMID:14681479
- Aimp1: (TS22, RNA in situ) PMID:10878614; (TS21, RNA in situ) PMID:10878614
- Aire: (TS22, RNA in situ) PMID:14681479
- Ak1: (TS22, RNA in situ) PMID:14681479
- Ak2: (TS22, RNA in situ) PMID:14681479
- Ak3: (TS22, RNA in situ) PMID:14681479
- Ak4: (TS22, RNA in situ) PMID:14681479
- Ak5: (TS22, RNA in situ) PMID:14681479
- Akap8 (A kinase anchor protein 8): (TS22, RNA in situ) PMID:14681479
- Akna: (TS22, RNA in situ) PMID:14681479
- Akr1a1: (TS22, RNA in situ) PMID:14681479
- Akr1b1: (TS22, RNA in situ) PMID:14681479
- Akr1b8: (TS22, RNA in situ) PMID:14681479
- Akr1d1: (TS22, RNA in situ) PMID:14681479
- Aldh18a1: (TS22, RNA in situ) PMID:14681479
- Aldh1a1: (TS22, RNA in situ) PMID:14681479
- Aldh1a2: (TS22, RNA in situ) PMID:14681479
- Aldh1a3: (TS22, RNA in situ) PMID:14681479
- Aldh1l1: (TS22, RNA in situ) PMID:14681479
- Aldh2: (TS22, RNA in situ) PMID:14681479
- Aldh3a2: (TS22, RNA in situ) PMID:14681479
- Aldh3b2: (TS22, RNA in situ) PMID:14681479
- Aldh4a1: (TS22, RNA in situ) PMID:14681479
- Aldh6a1: (TS22, RNA in situ) PMID:14681479
- Aldh7a1: (TS22, RNA in situ) PMID:14681479
- Aldh9a1: (TS22, RNA in situ) PMID:14681479
- Aldoa: (TS22, RNA in situ) PMID:14681479
- Aldoc (aldolase C, fructose-bisphosphate): (TS22, RNA in situ) PMID:14681479
- Alg10: (TS22, RNA in situ) PMID:14681479
- Alg13: (TS22, RNA in situ) PMID:14681479
- Alg2: (TS22, RNA in situ) PMID:14681479
- Alg3: (TS22, RNA in situ) PMID:14681479
- Alg8: (TS22, RNA in situ) PMID:14681479
- Alox15: (TS22, RNA in situ) PMID:14681479
- Alx3: (TS22, RNA in situ) PMID:14681479
- Alx4: (TS22, RNA in situ) PMID:14681479
- Amd1: (TS22, RNA in situ) PMID:14681479
- Amd2: (TS22, RNA in situ) PMID:14681479
- Ampd2: (TS22, RNA in situ) PMID:14681479
- Ampd3: (TS22, RNA in situ) PMID:14681479
- Amy1: (TS22, RNA in situ) PMID:14681479
- Ano1: (TS22, RNA in situ) PMID:14681479
- Anp32a: (TS22, RNA in situ) PMID:14681479
- Anpep: (TS22, RNA in situ) PMID:14681479
- Anxa11: (TS22, RNA in situ) PMID:14681479
- Aox2: (TS22, RNA in situ) PMID:14681479
- Ap2b1: (TS22, RNA in situ) PMID:14681479
- Ap2m1: (TS22, RNA in situ) PMID:14681479
- Apba2: (TS22, RNA in situ) PMID:14681479
- Apbb1: (TS22, RNA in situ) PMID:14681479
- Apc2: (TS23, RNA in situ) PMID:15018807
- Apobec3 (apolipoprotein B mRNA editing enzyme, catalytic polypeptide 3): (TS22, RNA in situ) PMID:14681479
- Apoe: (TS22, RNA in situ) PMID:14681479
- App: (TS22, RNA in situ) PMID:14681479
- Aprt (adenine phosphoribosyl transferase): (TS22, RNA in situ) PMID:14681479
- Arf3: (TS22, RNA in situ) PMID:14681479
- Arg1: (TS22, RNA in situ) PMID:14681479
- Arg2: (TS22, RNA in situ) PMID:14681479
- Arhgap11a: (TS22, RNA in situ) PMID:14681479
- Arhgap5: (TS22, RNA in situ) PMID:14681479
- Arid1a (AT-rich interaction domain 1A): (TS15, RNA in situ) PMID:21647563; (TS22, RNA in situ) PMID:14681479
- Arid1b: (TS22, RNA in situ) PMID:14681479
- Arid5a: (TS22, RNA in situ) PMID:14681479
- Arnt: (TS15, RNA in situ) PMID:12502753; (TS20, immunohistochemistry) PMID:11074397; 5 more
- Arnt2: (TS15, RNA in situ) PMID:9545558
- Art1 (ADP-ribosyltransferase 1): (TS22, RNA in situ) PMID:14681479
- Art4: (TS22, RNA in situ) PMID:14681479
- Art5: (TS22, RNA in situ) PMID:14681479
- Arx: (TS22, RNA in situ) PMID:14681479
- Asah1: (TS22, RNA in situ) PMID:14681479
- Asb4: (TS22, RNA in situ) PMID:14681479
- Ascl1: (TS22, RNA in situ) PMID:14681479
- Ascl2: (TS22, RNA in situ) PMID:14681479
- Asl: (TS22, RNA in situ) PMID:14681479
- Asns: (TS22, RNA in situ) PMID:14681479
- Aspa: (TS22, RNA in situ) PMID:14681479
- Asrgl1: (TS22, RNA in situ) PMID:14681479
- Ass1: (TS22, RNA in situ) PMID:14681479
- Atf5: (TS22, RNA in situ) PMID:14681479
- Atf6b (activating transcription factor 6 beta): (TS22, RNA in situ) PMID:14681479
- Atic: (TS22, RNA in situ) PMID:14681479
- Atm: (TS21, RNA in situ) PMID:8969240; (TS19, RNA in situ) PMID:9697112; 2 more
- Atoh7: (TS22, RNA in situ) PMID:14681479
- Atp13a5: (TS22, RNA in situ) PMID:14681479
- Atp1a1: (TS22, RNA in situ) PMID:14681479; (TS17, RNA in situ) PMID:8203495; 1 more
- Atp1a2: (TS15, RNA in situ) PMID:8203495; (TS17, RNA in situ) PMID:8203495; 1 more
- Atp1a3: (TS22, RNA in situ) PMID:14681479
- Atp1b1: (TS22, RNA in situ) PMID:14681479
- Atp1b2: (TS22, RNA in situ) PMID:14681479
- Atp1b3: (TS22, RNA in situ) PMID:14681479
- Atp2b1: (TS22, RNA in situ) PMID:14681479
- Atp2b2: (TS22, RNA in situ) PMID:14681479
- Atp2b3: (TS22, RNA in situ) PMID:14681479; (TS24, RNA in situ) PMID:10434059
- Atp2b4: (TS22, RNA in situ) PMID:14681479
- Atp5f1a: (TS22, RNA in situ) PMID:14681479
- Atp5f1b: (TS22, RNA in situ) PMID:14681479
- Atp5f1c: (TS22, RNA in situ) PMID:14681479
- Atp5f1d: (TS22, RNA in situ) PMID:14681479
- Atp5mc1: (TS22, RNA in situ) PMID:14681479
- Atp5mc2: (TS22, RNA in situ) PMID:14681479
- Atp5mc3: (TS22, RNA in situ) PMID:14681479
- Atp5mf: (TS22, RNA in situ) PMID:14681479
- Atp5mg: (TS22, RNA in situ) PMID:14681479
- Atp5pb: (TS22, RNA in situ) PMID:14681479
- Atp5pd: (TS22, RNA in situ) PMID:14681479
- Atp5pf: (TS22, RNA in situ) PMID:14681479
- Atp5po: (TS22, RNA in situ) PMID:14681479
- Atp6ap1: (TS22, RNA in situ) PMID:14681479
- Atp6v0a1: (TS22, RNA in situ) PMID:14681479
- Atp6v0a4: (TS22, RNA in situ) PMID:14681479
- Atp6v0b: (TS22, RNA in situ) PMID:14681479
- Atp6v0c: (TS22, RNA in situ) PMID:14681479
- Atp6v0d1: (TS22, RNA in situ) PMID:14681479
- Atp6v0e (ATPase, H+ transporting, lysosomal V0 subunit E): (TS22, RNA in situ) PMID:14681479
- Atp6v0e2 (ATPase, H+ transporting, lysosomal V0 subunit E2): (TS22, RNA in situ) PMID:14681479
- Atp6v1a: (TS22, RNA in situ) PMID:14681479
- Atp6v1b1: (TS22, RNA in situ) PMID:14681479
- Atp6v1b2: (TS22, RNA in situ) PMID:14681479
- Atp6v1c1 (ATPase, H+ transporting, lysosomal V1 subunit C1): (TS22, RNA in situ) PMID:14681479
- Atp6v1c2 (ATPase, H+ transporting, lysosomal V1 subunit C2): (TS22, RNA in situ) PMID:14681479
- Atp6v1d (ATPase, H+ transporting, lysosomal V1 subunit D): (TS22, RNA in situ) PMID:14681479
- Atp6v1e1: (TS22, RNA in situ) PMID:14681479
- Atp6v1f: (TS22, RNA in situ) PMID:14681479
- Atp6v1g1: (TS22, RNA in situ) PMID:14681479
- Atp6v1g2: (TS22, RNA in situ) PMID:14681479
- Atp6v1h: (TS22, RNA in situ) PMID:14681479
- Atp7b: (TS22, RNA in situ) PMID:14681479
- Atp8a1: (TS22, RNA in situ) PMID:14681479
- Atrx: (TS22, RNA in situ) PMID:14681479
- Aurkaip1: (TS22, RNA in situ) PMID:14681479
- Aurkb: (TS22, RNA in situ) PMID:14681479
- Auts2: (TS22, RNA in situ) PMID:14681479
- Avp: (TS22, RNA in situ) PMID:14681479
- Azin2: (TS22, RNA in situ) PMID:14681479
- B3galnt1: (TS22, RNA in situ) PMID:14681479
- B3galt1: (TS22, RNA in situ) PMID:14681479
- B3galt2: (TS22, RNA in situ) PMID:14681479
- B3gat1: (TS22, RNA in situ) PMID:14681479
- B3gat2: (TS22, RNA in situ) PMID:14681479
- B3gat3: (TS22, RNA in situ) PMID:14681479
- B3gnt2: (TS22, RNA in situ) PMID:14681479
- B3gnt3: (TS22, RNA in situ) PMID:14681479
- B3gnt5: (TS22, RNA in situ) PMID:14681479
- B3gnt7: (TS22, RNA in situ) PMID:14681479
- B3gnt8: (TS22, RNA in situ) PMID:14681479
- B4galnt1: (TS22, RNA in situ) PMID:14681479
- B4galt1: (TS22, RNA in situ) PMID:14681479
- B4galt2: (TS22, RNA in situ) PMID:14681479
- B4galt3: (TS22, RNA in situ) PMID:14681479
- B4galt5: (TS22, RNA in situ) PMID:14681479
- B4galt6: (TS22, RNA in situ) PMID:14681479
- B4gat1: (TS22, RNA in situ) PMID:14681479
- Bace2: (TS22, RNA in situ) PMID:14681479
- Bach1 (BTB and CNC homology 1, basic leucine zipper transcription factor 1): (TS22, RNA in situ) PMID:14681479
- Bambi: (TS22, RNA in situ) PMID:14681479
- Barhl2: (TS22, RNA in situ) PMID:14681479
- Bcan: (TS22, RNA in situ) PMID:14681479
- Bcat1: (TS22, RNA in situ) PMID:14681479
- Bcat2: (TS22, RNA in situ) PMID:14681479
- Bche: (TS22, RNA in situ) PMID:14681479
- Bckdha: (TS22, RNA in situ) PMID:14681479
- Bckdhb: (TS22, RNA in situ) PMID:14681479
- Bco1: (TS22, RNA in situ) PMID:14681479
- Bdh1: (TS22, RNA in situ) PMID:14681479
- Bdh2: (TS22, RNA in situ) PMID:14681479
- Bdkrb2: (TS19, RNA in situ) PMID:23132855; (TS20, RNA in situ) PMID:23132855
- Bdnf: (TS22, RNA in situ) PMID:14681479
- Bdp1: (TS22, RNA in situ) PMID:14681479
- Bhlhe22: (TS22, RNA in situ) PMID:14681479
- Bhlhe23 (basic helix-loop-helix family, member e23): (TS22, RNA in situ) PMID:14681479
- Bhmt: (TS22, RNA in situ) PMID:14681479
- Bicdl1: (TS21, RNA in situ) PMID:20360680
- Bicral: (TS22, RNA in situ) PMID:14681479
- Birc5: (TS22, RNA in situ) PMID:14681479
- Blvrb: (TS22, RNA in situ) PMID:14681479
- Bmi1: (TS22, RNA in situ) PMID:14681479; (TS17, RNA in situ) PMID:18691704
- Bmp4 (bone morphogenetic protein 4): (TS22, RNA in situ) PMID:14681479
- Bmp6: (TS15, immunohistochemistry) PMID:8421061
- Bmpr1a: (TS22, RNA in situ) PMID:14681479
- Bmpr1b: (TS21, RNA in situ) PMID:10631181
- Bmx: (TS20, RNA in situ) PMID:11382770
- Bnip3l: (TS22, RNA in situ) PMID:14681479
- Brca1: (TS22, RNA in situ) PMID:14681479
- Brca2: (TS22, RNA in situ) PMID:14681479
- Brd2 (bromodomain containing 2): (TS15, RNA in situ) PMID:19301389
- Brwd1: (TS22, RNA in situ) PMID:14681479
- Bsn: (TS24, RNA in situ) PMID:15226823
- Btd: (TS22, RNA in situ) PMID:14681479
- Btf3: (TS22, RNA in situ) PMID:14681479
- Btf3l4: (TS22, RNA in situ) PMID:14681479
- Btg2: (TS16, RNA in situ) PMID:18195048; (TS25, RNA in situ) PMID:18195048; 3 more
- Btg3 (BTG anti-proliferation factor 3): (TS22, RNA in situ) PMID:14681479
- Bub1: (TS22, RNA in situ) PMID:14681479
- Bub1b: (TS22, RNA in situ) PMID:14681479
- C1galt1: (TS22, RNA in situ) PMID:14681479
- Ca1: (TS22, RNA in situ) PMID:14681479
- Ca10: (TS22, RNA in situ) PMID:14681479
- Ca11: (TS22, RNA in situ) PMID:14681479
- Ca12: (TS22, RNA in situ) PMID:14681479
- Ca13: (TS22, RNA in situ) PMID:14681479
- Ca14: (TS22, RNA in situ) PMID:14681479
- Ca15: (TS22, RNA in situ) PMID:14681479
- Ca2: (TS22, RNA in situ) PMID:14681479
- Ca3: (TS22, RNA in situ) PMID:14681479
- Ca4: (TS22, RNA in situ) PMID:14681479
- Ca8: (TS22, RNA in situ) PMID:14681479
- Cacnb2: (TS28, RNA in situ) PMID:15226823; (TS24, RNA in situ) PMID:15226823
- Cad: (TS22, RNA in situ) PMID:14681479
- Cadm3: (TS22, RNA in situ) PMID:15893517
- Calb1: (TS22, RNA in situ) PMID:14681479
- Calb2: (TS22, RNA in situ) PMID:14681479
- Calcb: (TS22, RNA in situ) PMID:14681479
- Calm1: (TS22, RNA in situ) PMID:14681479
- Calm2: (TS22, RNA in situ) PMID:14681479
- Calm3: (TS22, RNA in situ) PMID:14681479
- Camk2g: (TS22, RNA in situ) PMID:14681479
- Cant1: (TS22, RNA in situ) PMID:14681479
- Carns1: (TS22, RNA in situ) PMID:14681479
- Cars1: (TS22, RNA in situ) PMID:14681479
- Cask: (TS22, RNA in situ) PMID:14681479
- Casz1: (TS24, RNA in situ) PMID:15226823
- Cat: (TS22, RNA in situ) PMID:14681479
- Cbfa2t2: (TS22, RNA in situ) PMID:14681479
- Cbfb (core binding factor beta): (TS22, RNA in situ) PMID:14681479
- Cbr1: (TS22, RNA in situ) PMID:14681479
- Cbr2: (TS22, RNA in situ) PMID:14681479
- Cbs: (TS20, RNA in situ) PMID:12588964; (TS22, RNA in situ) PMID:14681479; 2 more
- Cbx1: (TS22, RNA in situ) PMID:14681479
- Cbx5: (TS22, RNA in situ) PMID:14681479
- Cck (cholecystokinin): (TS22, RNA in situ) PMID:14681479; (TS28, RNA in situ) PMID:16602821
- Ccn1: (TS22, RNA in situ) PMID:14681479
- Ccn2: (TS16, RNA in situ) PMID:15376321
- Ccn3: (TS22, RNA in situ) PMID:14681479
- Ccna2: (TS22, RNA in situ) PMID:14681479
- Ccnd2: (TS22, RNA in situ) PMID:14681479
- Ccnl2: (TS22, RNA in situ) PMID:14681479
- Cd38: (TS22, RNA in situ) PMID:14681479
- Cd81: (TS22, RNA in situ) PMID:14681479
- Cd99l2: (TS28, RNA in situ) PMID:12706889; (TS20, RNA in situ) PMID:12706889
- Cda: (TS22, RNA in situ) PMID:14681479
- Cdc14a: (TS22, RNA in situ) PMID:14681479
- Cdca5: (TS22, RNA in situ) PMID:14681479
- Cdca7: (TS22, RNA in situ) PMID:14681479
- Cdh1: (TS22, RNA in situ) PMID:14681479
- Cdh10: (TS22, RNA in situ) PMID:14681479
- Cdh11: (TS22, RNA in situ) PMID:14681479
- Cdh13: (TS22, RNA in situ) PMID:14681479
- Cdh19: (TS22, RNA in situ) PMID:14681479
- Cdh2 (cadherin 2): (TS20, RNA in situ) PMID:8404540; (TS22, RNA in situ) PMID:14681479; 1 more
- Cdh20: (TS22, RNA in situ) PMID:14681479
- Cdh3: (TS22, RNA in situ) PMID:14681479
- Cdh4 (cadherin 4): (TS22, RNA in situ) PMID:14681479
- Cdh5: (TS22, RNA in situ) PMID:14681479
- Cdh6: (TS22, RNA in situ) PMID:14681479
- Cdh8: (TS22, RNA in situ) PMID:14681479
- Cdh9: (TS22, RNA in situ) PMID:14681479
- Cdipt: (TS22, RNA in situ) PMID:14681479
- Cdk1: (TS22, RNA in situ) PMID:14681479
- Cdk11b (cyclin dependent kinase 11B): (TS22, RNA in situ) PMID:14681479
- Cdk14: (TS22, RNA in situ) PMID:14681479
- Cdk2: (TS22, RNA in situ) PMID:14681479
- Cdk4: (TS22, RNA in situ) PMID:14681479
- Cdk5: (TS22, RNA in situ) PMID:14681479
- Cdk5r1: (TS22, RNA in situ) PMID:14681479
- Cdkn1a: (TS22, RNA in situ) PMID:14681479
- Cdkn1b: (TS19, immunohistochemistry) PMID:9438383
- Cdkn1c: (TS20, immunohistochemistry) PMID:17517131; (TS22, RNA in situ) PMID:14681479
- Cdkn2c: (TS22, RNA in situ) PMID:14681479
- Cdo1 (cysteine dioxygenase 1, cytosolic): (TS22, RNA in situ) PMID:14681479
- Cds1: (TS22, RNA in situ) PMID:14681479
- Cds2: (TS22, RNA in situ) PMID:14681479
- Cebpb: (TS22, RNA in situ) PMID:14681479
- Celf1: (TS19, immunohistochemistry) PMID:23468433; (TS22, immunohistochemistry) PMID:23468433
- Celf3: (TS24, RNA in situ) PMID:15226823
- Celsr3: (TS22, RNA in situ) PMID:16487141; (TS20, RNA in situ) PMID:16487141
- Cemip2: (TS22, RNA in situ) PMID:14681479
- Cenpf (centromere protein F): (TS22, RNA in situ) PMID:14681479
- Cep43: (TS22, knock-in reporter) PMID:29982567
- Cept1: (TS22, RNA in situ) PMID:14681479
- Cer1: (TS22, RNA in situ) PMID:14681479
- Cerk: (TS22, RNA in situ) PMID:14681479
- Cert1: (TS22, RNA in situ) PMID:14681479
- Ces1c: (TS22, RNA in situ) PMID:14681479
- Ces1d (carboxylesterase 1D): (TS22, RNA in situ) PMID:14681479
- Ces1e: (TS22, RNA in situ) PMID:14681479
- Ces2g: (TS22, RNA in situ) PMID:14681479
- Cfap410: (TS22, RNA in situ) PMID:14681479
- Cfl1: (TS21, RNA in situ) PMID:15649475
- Chaf1b: (TS22, RNA in situ) PMID:14681479
- Chat (choline O-acetyltransferase): (TS22, RNA in situ) PMID:14681479
- Chd2 (chromodomain helicase DNA binding protein 2): (TS22, RNA in situ) PMID:14681479; (TS22, RNA in situ) PMID:30277262
- Chd7: (TS22, RNA in situ) PMID:30277262; (TS20, RNA in situ) PMID:30277262
- Chd8 (chromodomain helicase DNA binding protein 8): (TS22, RNA in situ) PMID:30277262
- Chdh (choline dehydrogenase): (TS22, RNA in situ) PMID:14681479
- Chgb (chromogranin B): (TS28, RNA in situ) PMID:15226823
- Chia1: (TS22, RNA in situ) PMID:14681479
- Chkb: (TS22, RNA in situ) PMID:14681479
- Chodl: (TS22, RNA in situ) PMID:14681479
- Chrd: (TS22, RNA in situ) PMID:14681479
- Chrm3: (TS22, RNA in situ) PMID:14681479
- Chrm4: (TS22, RNA in situ) PMID:14681479
- Chrna4: (TS22, RNA in situ) PMID:14681479
- Chrnb2: (TS22, RNA in situ) PMID:14681479
- Chrnb4: (TS22, RNA in situ) PMID:14681479
- Chst1: (TS22, RNA in situ) PMID:14681479
- Chst11: (TS22, RNA in situ) PMID:14681479
- Chst13 (carbohydrate sulfotransferase 13): (TS22, RNA in situ) PMID:14681479
- Chst15: (TS22, RNA in situ) PMID:14681479
- Chst2: (TS22, RNA in situ) PMID:14681479
- Chst4: (TS22, RNA in situ) PMID:14681479
- Chsy1: (TS22, RNA in situ) PMID:14681479
- Ciao1 (cytosolic iron-sulfur protein assembly 1): (TS24, RNA in situ) PMID:15226823
- Cited2: (TS22, RNA in situ) PMID:14681479
- Ckb: (TS22, RNA in situ) PMID:14681479
- Ckm: (TS22, RNA in situ) PMID:14681479
- Ckmt1: (TS22, RNA in situ) PMID:14681479
- Cldn8: (TS22, RNA in situ) PMID:14681479
- Cln3: (TS20, RNA in situ) PMID:27453211; (TS22, RNA in situ) PMID:27453211
- Clock: (TS22, RNA in situ) PMID:14681479
- Clu: (TS22, RNA in situ) PMID:14681479
- Clybl: (TS22, RNA in situ) PMID:14681479
- Cmas: (TS22, RNA in situ) PMID:14681479
- Cmbl: (TS22, RNA in situ) PMID:14681479
- Cmpk1: (TS22, RNA in situ) PMID:14681479
- Cmpk2: (TS22, RNA in situ) PMID:14681479
- Cndp2: (TS22, RNA in situ) PMID:14681479
- Cnih1: (TS22, RNA in situ) PMID:14681479
- Cnih2: (TS22, RNA in situ) PMID:14681479
- Cnih3: (TS22, RNA in situ) PMID:14681479
- Cnn3: (TS23, RNA in situ) PMID:21267068
- Cnot1: (TS22, RNA in situ) PMID:14681479
- Cnot6 (CCR4-NOT transcription complex, subunit 6): (TS22, RNA in situ) PMID:14681479
- Cnr1: (TS22, RNA in situ) PMID:14681479
- Cntf: (TS22, RNA in situ) PMID:14681479
- Cntn1: (TS22, RNA in situ) PMID:14681479
- Cntn3: (TS22, RNA in situ) PMID:14681479
- Coasy: (TS22, RNA in situ) PMID:14681479
- Col18a1: (TS22, RNA in situ) PMID:14681479
- Col4a1: (TS22, RNA in situ) PMID:14681479
- Col5a1: (TS17, RNA in situ) PMID:17024418
- Col6a1: (TS22, RNA in situ) PMID:14681479
- Comt: (TS22, RNA in situ) PMID:14681479
- Comtd1: (TS22, RNA in situ) PMID:14681479
- Copg1: (TS22, RNA in situ) PMID:14681479
- Cops2: (TS22, RNA in situ) PMID:14681479
- Coq10a: (TS24, RNA in situ) PMID:15226823
- Coq7: (TS22, RNA in situ) PMID:14681479
- Cox10 (heme A:farnesyltransferase cytochrome c oxidase assembly factor 10): (TS22, RNA in situ) PMID:14681479
- Cox4i1: (TS22, RNA in situ) PMID:14681479
- Cox4i2: (TS22, RNA in situ) PMID:14681479
- Cox5a: (TS22, RNA in situ) PMID:14681479
- Cox5b (cytochrome c oxidase subunit 5B): (TS22, RNA in situ) PMID:14681479
- Cox5b-ps: (TS22, RNA in situ) PMID:14681479
- Cox6a1: (TS22, RNA in situ) PMID:14681479
- Cox6b1: (TS22, RNA in situ) PMID:14681479
- Cox6b2: (TS22, RNA in situ) PMID:14681479
- Cox6c (cytochrome c oxidase subunit 6C): (TS22, RNA in situ) PMID:14681479
- Cox7a2: (TS22, RNA in situ) PMID:14681479
- Cox7a2l: (TS22, RNA in situ) PMID:14681479
- Cox7b: (TS22, RNA in situ) PMID:14681479
- Cox7c: (TS22, RNA in situ) PMID:14681479
- Cox8a: (TS22, RNA in situ) PMID:14681479
- Coxfa4: (TS22, RNA in situ) PMID:14681479
- Cp: (TS22, RNA in situ) PMID:14681479
- Cpd (carboxypeptidase D): (TS22, RNA in situ) PMID:14681479
- Cpe: (TS22, RNA in situ) PMID:14681479
- Cplx1: (TS28, RNA in situ) PMID:16602821
- Cplx2: (TS24, RNA in situ) PMID:15226823
- Cpt1a: (TS22, RNA in situ) PMID:14681479
- Cpt1c: (TS22, RNA in situ) PMID:14681479
- Cpt2: (TS22, RNA in situ) PMID:14681479
- Cpxm1: (TS22, RNA in situ) PMID:14681479
- Cpz: (TS22, RNA in situ) PMID:14681479
- Crabp1 (cellular retinoic acid binding protein I): (TS22, RNA in situ) PMID:14681479
- Crat (carnitine acetyltransferase): (TS22, RNA in situ) PMID:14681479
- Crb1: (TS22, RNA in situ) PMID:14681479
- Crebzf: (TS22, RNA in situ) PMID:14681479
- Crls1: (TS22, RNA in situ) PMID:14681479
- Crtc2: (TS22, RNA in situ) PMID:14681479
- Crx: (TS22, RNA in situ) PMID:14681479
- Cry2: (TS22, RNA in situ) PMID:14681479
- Cryaa: (TS22, RNA in situ) PMID:14681479
- Cryl1: (TS22, RNA in situ) PMID:14681479
- Cryzl1: (TS22, RNA in situ) PMID:14681479
- Cs: (TS22, RNA in situ) PMID:14681479
- Csgalnact1: (TS22, RNA in situ) PMID:14681479
- Csl: (TS22, RNA in situ) PMID:14681479
- Csnk1e: (TS22, RNA in situ) PMID:14681479
- Csnk2a1: (TS22, RNA in situ) PMID:14681479
- Csnk2a2: (TS22, RNA in situ) PMID:14681479
- Csrp1: (TS22, RNA in situ) PMID:14681479
- Cstb: (TS22, RNA in situ) PMID:14681479
- Ctcfl: (TS22, RNA in situ) PMID:14681479
- Cth: (TS22, RNA in situ) PMID:14681479
- Ctnna1: (TS22, RNA in situ) PMID:14681479
- Ctnna2: (TS22, RNA in situ) PMID:14681479
- Ctnnb1: (TS22, RNA in situ) PMID:14681479
- Ctps1: (TS22, RNA in situ) PMID:14681479
- Ctps2: (TS22, RNA in situ) PMID:14681479
- Ctsa (cathepsin A): (TS22, RNA in situ) PMID:14681479
- Ctsl: (TS22, RNA in situ) PMID:14681479
- Cux1: (TS22, RNA in situ) PMID:14681479
- Cxcl1: (TS19, immunohistochemistry) PMID:11444905
- Cxcl12: (TS22, RNA in situ) PMID:14681479
- Cxcr4: (TS20, RNA in situ) PMID:10479460
- Cyb5r1: (TS22, RNA in situ) PMID:14681479
- Cyc1: (TS22, RNA in situ) PMID:14681479
- Cyp1b1: (TS22, RNA in situ) PMID:14681479
- Cyp24a1: (TS22, RNA in situ) PMID:14681479
- Cyp26a1: (TS22, RNA in situ) PMID:14681479
- Cyp26b1: (TS22, RNA in situ) PMID:14681479
- Cyp2a4: (TS22, RNA in situ) PMID:14681479
- Cyp2a5: (TS22, RNA in situ) PMID:14681479
- Cyp2b19: (TS22, RNA in situ) PMID:14681479
- Cyp2c29: (TS22, RNA in situ) PMID:14681479
- Cyp2f2: (TS22, RNA in situ) PMID:14681479
- Cyp2j6: (TS22, RNA in situ) PMID:14681479
- Cyp2j9: (TS22, RNA in situ) PMID:14681479
- Cyp39a1: (TS22, RNA in situ) PMID:14681479
- Cyp3a11: (TS22, RNA in situ) PMID:14681479
- Cyp4a12a: (TS22, RNA in situ) PMID:14681479
- Cyp4a12b: (TS22, RNA in situ) PMID:14681479
- Cyp4f13: (TS22, RNA in situ) PMID:14681479
- Cyp4f14: (TS22, RNA in situ) PMID:14681479
- Cyp51: (TS22, RNA in situ) PMID:14681479
- Cyp7b1: (TS22, RNA in situ) PMID:14681479
- D16Ertd472e: (TS22, RNA in situ) PMID:14681479
- Dab1: (TS21, RNA in situ) PMID:10656767; (TS22, RNA in situ) PMID:14681479
- Dad1: (TS22, RNA in situ) PMID:14681479
- Dars1: (TS22, RNA in situ) PMID:14681479
- Dars2 (aspartyl-tRNA synthetase 2 (mitochondrial)): (TS22, RNA in situ) PMID:14681479
- Dazap1: (TS22, RNA in situ) PMID:14681479
- Dbh: (TS22, RNA in situ) PMID:14681479
- Dbt: (TS22, RNA in situ) PMID:14681479
- Dbx2: (TS22, RNA in situ) PMID:14681479
- Dck: (TS22, RNA in situ) PMID:14681479
- Dclk2: (TS22, RNA in situ) PMID:14681479
- Dcn: (TS22, RNA in situ) PMID:14681479
- Dct: (TS22, RNA in situ) PMID:14681479
- Dctd: (TS22, RNA in situ) PMID:14681479
- Dcx: (TS17, RNA in situ) PMID:10399932
- Ddah1: (TS22, RNA in situ) PMID:14681479
- Ddah2: (TS22, RNA in situ) PMID:14681479
- Ddc: (TS22, RNA in situ) PMID:14681479
- Ddo (D-aspartate oxidase): (TS22, RNA in situ) PMID:14681479
- Ddost: (TS22, RNA in situ) PMID:14681479
- Ddx3x: (TS22, RNA in situ) PMID:14681479
- Ddx5: (TS22, RNA in situ) PMID:14681479
- Deaf1: (TS24, RNA in situ) PMID:15226823
- Degs1: (TS22, RNA in situ) PMID:14681479
- Dgat2: (TS22, RNA in situ) PMID:14681479
- Dgka: (TS22, RNA in situ) PMID:14681479
- Dgkb: (TS22, RNA in situ) PMID:14681479
- Dgkg: (TS22, RNA in situ) PMID:14681479
- Dgkh (diacylglycerol kinase, eta): (TS22, RNA in situ) PMID:14681479
- Dgkz: (TS22, RNA in situ) PMID:14681479
- Dhcr24: (TS22, RNA in situ) PMID:14681479
- Dhdh: (TS22, RNA in situ) PMID:14681479
- Dhfr: (TS22, RNA in situ) PMID:14681479
- Dhrs3: (TS22, RNA in situ) PMID:14681479
- Dicer1 (dicer 1, ribonuclease type III): (TS22, RNA in situ) PMID:14681479
- Dio2: (TS22, RNA in situ) PMID:14681479
